# MKN74

Organism: Homo sapiens
Source: Harmonizome dataset CCLE Cell Line Gene Expression Profiles
Set type: cell line
Association: gene-cell line associations by differential expression of gene across cell lines
Measurement: gene expression by microarray

A immortal human stomach-derived cell line cell that has the characteristics: Moderately differentiated adenocarcinoma. Once they were hypodiploids. Cell growth is slow. (Cell Line Ontology, CLO_0050798)

High expression (694):
IL36RN CLDN9 CEP104 TSLIG2 ZNF707 WHAMM NOCT ZNF442 LOC100507217 LOC440173 STK3 CRKL GET4 RPF2 LRRC47 EDF1 CYB561D1 TJP1 LRRC57 ZNF763 GABARAPL1 ARL5B AMMECR1L C15orf40 IFIT2
RSAD2 NR1D2 FLJ37201 ZMYM5 RSRC2 RBM18 CIRSR TRA2A ZNF468 PEX13 TMOD2 ZNF14 ZNF140 ZNF268 PER3 RIGI BLOC1S2 RCHY1 GOT1 UBC C1orf174 TEF SF3B6 CREB1 GORASP2
CSRNP1 DNAJB2 METTL5 RP9 TXNL4B NHLRC2 ZNF638 COQ10B LYPD5 PSORS1C2 TRIML2 PI4KA NT5DC4 ZNF74 CREB3 SARS1 ZNF780B CBY1 CRB3 PEX3 GPN2 EIF2AK2 LZTR1 NOC4L TMEM80
AZI2 WRAP73 TMEM40 HNRNPLL MARCHF7 MB21D2 AKTIP DAPP1 SYNJ1 ZNF597 CDKN2AIP CWC22 SP100 UFL1 TYW5 RPE CLIP1 CSTF1 ZNF780A TIGD2 TESK1 TAF1B ZNF571 RER1 TMEM182
BCL2L13 IFNB1 CHD2 IRF7 ULBP1 TAF2 JHY LATS2 SLC60A2 IFIH1 HERC5 NGRN ZNF425 PNO1 NOP10 SEPSECS ZNF564 EDC3 RAB35 BRPF3 KPNA4 SLC35A3 RALGAPB CPEB3 R3HCC1L
ITCH ZNF79 CDAN1 ANXA2P1 CSF2RA CHMP4B DRG1 PTBP2 ZNF45 AKIRIN2 DNAJC27 PPCDC PEX11G FBXW4 TEAD1 PLEKHM2 EZHIP UBAP2 VGLL1 INPP5K SAMD8 MITD1 GADD45A PNPT1 LOC100631378
MMADHC SARNP ZNF44 IFIT5 SEC23IP IQGAP1 TNKS2 YWHAZ ATF1 COMMD7 SURF2 TTBK2 KLHL22 RPAP2 ZNF490 UBR1 ZNF155 YIPF4 SLC25A25 MFAP1 ZNF222 FBXO22 MED15 ZNF891 ACTL9
EID2 RAE1 ALOXE3 FAM24B GAST PHLDB3 PEX12 USP43 TMEM167B CLK1 WAPL SNAP29 FAM209A WAC GBF1 AZIN1 ZNF557 RTCA C10orf88 TRIM14 RP9P RAB1A GFPT1 SLC22A15 SCYL2
ODAPH GOSR1 FRA10AC1 HINT3 CCSER2 HIC2 SLC35A1 ANKLE2 VTI1A APLF ATIC MINDY2 TNFRSF12A RFPL3S PARD6B PPIG SPTY2D1 TMEM87A GRHL1 TRAF2 YTHDC1 MARCHF5 ZNF326 ZNF770 ZNF627
SRA1 GLMN FAM120AOS CDC42SE1 ZNF823 PATL1 OLR1 CCDC121 STAT1 TIAL1 ADAD1 ATAD1 RAB3GAP1 ST20-AS1 HDIP1 FAM220A RAB10 CYRIB MAP1LC3A STOML2 FAM204A SPAG1 NCBP3 LIMK2 ZRANB1
FNIP1 IFNL2 TAF13 PVT1 LZIC CTTNBP2NL PPP1R1C RNF146 ZNF283 LGALS13 LINC00540 SLC35F2 ZPR1 SPDYA THAP7 AEN GTF2B ENOPH1 STOML1 TPRG1L ZBED8L DDX60 C9orf85 ZNF695 SNHG11
TIMM22 IKZF5 UBE3A MC5R AMD1 ZFAS1 ZZEF1 ZNF230 NBEAL1 CLK4 HS1BP3 IARS1 SMNDC1 DCAF10 ZFP30 IFIT1 ZNF26 SLC71A1 ZNF211 PRELID3B ABRAXAS2 ZNF506 PPP1R15A ZNF460 RTN4R
EFL1 PPIL4 CMTR2 TRMT13 CRCT1 RBM7 HYCC2 UBQLN1 MED19 ANXA2 EIF2B4 CNKSR1 GZF1 PBX4 DDX60L CHRNB1 ZNF709 ZNF674 ZBTB49 SLC30A5 RRP12 ZNF112 LOC284023 NR1D1 RWDD3
ZCCHC4 BROX AMOTL2 SLC35E1 AP4E1 LHX4 ATG5 CHMP5 CHUK ESRP1 MYNN SLC35F6 PHF20L1 DOP1A DUSP21 SAMHD1 ENC1 GRHL2 MARK3 CBR3-AS1 TMOD3 FYRD1 ABCA12 TRIP4 FBXO8
IFNL1 CRY1 AOC2 PLSCR1 SRPRA RANBP1 MED18 CTBP2 MGA CMPK2 RTF2 RAB5A GNAT2 FAM76A RUBCN RNF111 TRA2B COG3 GOLGA3 DDX52 DENR ACAP2 JMJD1C YJU2B GNB1
NXN PXDNL WHR1 UTP23 THAP6 GIPC1 ABHD8 SIRT4 BIRC6 SCAND2P KCTD11 METTL21C TENT5B SNHG15 KATNA1 WDR72 ARPIN FZD6 TXNDC9 WDR5B GABRR1 ZNF561 LOC100507443 SLC2A3 STYK1
ZSCAN22 MCL1 WASHC4 TLCD2 CDC40 PDC ZNF750 FAM219B ATP6V1E1 TMPRSS11B MED30 PKN2 GATAD1 TRUB1 ISG15 MBD5 DPF2 ZNF10 RNF6 GMFB HUS1 KAT14 UBXN2A UBE2B PCSK6
THAP9 MAPK9 INO80 ZFP62 NOP58 NADK BCDIN3D WDR45B ZNF426 TP53RK PER1 LOC100506082 CIB2 LOC143188 CCDC186 TMEM216 SLC66A1 ITGB1BP1 DUSP11 MORN3 LYRM2 SLK CYTH3 BKGD ORC2
ZNF622 BCL2L1 JDP2 RIF1 THUMPD3 SLC12A4 ZNF441 ZNF200 LAMP3 PIP5K1A ZBTB8A DDIT3 ZNF383 ALG9 PP14571 STK40 STXBP6 CYP20A1 PI4K2A LOC340017 SPRYD7 RRAGC PRDM16 EIF1B DDX6
GTF2H1 ST3GAL1 CAMKMT COPB1 ACP1 ZNF350 ZBTB9 ANO6 MAP3K2 TINCR METTL21EP ARL8B FRYL ELOVL1 DAGLB ZNF630 SMIM26 PAWR CARS1 KCTD18 ZNF7 SFMBT1 RBAK TMEM62 ZNF600
BRF2 UBE2DNL NRBF2 EPC2 DCUN1D1 TDRD7 RAB33B SH3GLB1 NOC3L FLJ39080 CDC14A POLR2A TIMM8B FBXO42 TMPRSS13 IL10RB RRN3 PHF20 BTBD8 NIPA1 METTL6 LRIG2 DNTTIP1 ALKBH1 ZFPL1
LY6S-AS1 PAXX ANKRA2 GADD45B C3orf38 GMEB1 LNX1 EPAS1 LGALSL MOSPD1 PCBD2 EXPH5 SCRN3 WDR73 ZNF644 TMEM242 ASCC3 LOC100289495 MAFF PTPN1 KRTAP4-1 C1orf210 B4GALT1 ISCA1 PPP4R1L
ZNF615 DHX32 GPR107 ALG2 COL28A1 GNAI3 NUDCD1 TOR1AIP2 CRYZL1 GOLT1A MARVELD3 CIDEA IPPK ZNF12 MYRFL TM9SF3 NECAP1 BNIP2 SPTLC1 HSPA4 IRF9 FBXO2 ITPRID2 ESS2 PHC3
FLVCR2 ARHGEF16 CLDN4 GH2 NAA30 GALT ADAM32 NFU1 ARF6 ATAD2B CHFR HINFP SCAPER GRAMD2A BLOC1S3 KIN KATNBL1 ZCWPW2 KRT76 HIRA STXBP3 FRG1 DGUOK RPP25L SERTAD3
YRDC EIF3A SGPL1 SLC4A1AP TPRA1 COPS2 TUBE1 TBC1D12 ARHGEF26-AS1 ZCCHC8 ZNF558 PREPL CBX6 BET1L PPM1B DNAL4 DTX3L DBT SORT1 OAS3 FNBP1L SLC25A38 SIRAL1 TMEM126A CYFIP1
ATP11A RSF1 MATCAP2 INSL4 POLR1B HARBI1 DLG5 BICRA DPPA2 VPS33B SLC6A4 VPS54 PARP14 MXD1 UBR4 QTMAN EMC7 IFIT3 SF3B1 CBL USP42 CHTOP DYNC1LI1 ZBTB4 PRDM4
RNF25 GOLGA4 CHIC2 ZC3H6 DERL2 CLCN6 ATF3 ALOX15 CDK20 ZMYND11 FAM169A ABITRAM FURIN FYTTD1 INO80D RIT1 KRT23 PBX2 MAP1LC3B GALK2 PCNX4 ZNFX1 FBXO28 ZMAT5 ARIH1
ELF5 SLC44A2 DYNLRB1 TSPYL1 ERCC6 WTAP BNIPL CDK5RAP1 BTRC ZNF594 KLC2 ZNF223 TMEM52B MBD6 ZNF527 SAMD9 HIF1AN PSMD14 ARHGEF17

Low expression (365):
HSPA8, TOR3A, STRA13, ACLY, COPS7B, PCBP2, UCKL1, ZMYM3, APCS, PSMA7, RPL13, ADRM1, SRRT, DIDO1, CSNK1G2, GGNBP2, NDUFB10, B3GAT3, NDUFA1, YJU2, GMPPB, GINS2, TCEA2, TPI1, LIG1,
TUFM, EEF2K, HIBCH, HGS, POLD1, PABIR2, RBBP7, MOB3A, TMEM164, SSBP4, TEX264, WDR6, TTC17, HOXB1, HSP90AA1, MUM1, CD99L2, TACC1, NAGPA, SMARCC2, HADH, SF3A3, STX10, NTHL1, LRP8,
MLEC, COMMD9, NFATC2IP, TYMS, RBM14, UROD, MCRS1, EXOSC7, HPRT1, RUVBL1, MRPS35, PSME3IP1, PSMB6, GNAI2, DDB1, HSBP1, KIF9, MED25, ZC3H18, TUBG1, PSMD6, HCG9, PTDSS1, CACYBP, HAUS1,
MRPL23, HEXA, ERH, NT5DC2, NPLOC4, ATP5F1D, SH2B1, CACNB1, MCM7, EIF3K, METTL4, GNPTG, FPGS, NISCH, TAAR3P, YTHDF1, SMARCE1, CEP131, GPR26, CCNE1, SDHC, TUBA1B, MACIR, PABPC4, MCM3,
CDH19, B4GALNT3, PSMD1, TUBG2, FECH, TCEAL8, CDT1, KAT2A, METTL13, MRM3, DEPDC4, BLMH, H1-5, PEMT, TUBB, PSMD4, PIF1, D2HGDH, SMARCC1, MAP3K19, ZBED1, IFRD2, PCSK1N, FANCA, MANF,
CFAP119, SNX32, RANGRF, AK2, PTPN23, MAPK10, SNORA61, KYAT1, SPATA33, PPP2R5D, MICOS13, SGCE, MPND, LRFN2, SPG7, CCDC28B, RTEL1, TIMM21, DNAJC5, ATP11C, LKAAEAR1, FBXW9, KHDC1, TUBB4B, LRFN1,
PGP, SLC39A3, CHMP7, TMEM42, PIN4, MRPS27, HK2, MIMS1, VPS36, SKP1, SCRG1, NAP1L1, GUCD1, RAD54L, LOC100128288, SUMO4, RPS21, FCN2, JAKMIP1, CCDC167, BRD9, GINS4, CDK10, PLVAP, EP300,
LRRC45, ELOVL5, KIF15, RANBP3, FN3KRP, ADAM28, RAB12, HSP90AB1, CCT3, SUDS3, MRPL4, BIN3, IGHV3-7, ZNF414, CABIN1, GLA, NOP53, DUSP5, PRPF6, PTTG1, CHIC1, LRRC2, NUP85, TMEM156, HCFC1,
DBI, GABRA2, APEX1, PPP3CB, LYRM4, C2CD5, UQCR11, TCF25, ANO4, ZGPAT, SPCS1, HEXA-AS1, LOC730101, INTS11, NDUFS5, FDFT1, TAAR9, SERPINA2, KCNK16, PCLAF, DLG4, TOMM20, DAZAP1, DRAXIN, CCDC14,
IVD, HNRNPC, CCDC63, CRIP3, PIN1, ATAT1, LMNB2, SRSF6, TRIR, CADPS, TXNIP, TMEM258, ATOH8, FARS2, POMT2, APEH, CARNS1, ABHD14A, ABHD14B, HAUS7, SS18L1, FKBP11, HMG20B, BSG, ANAPC5,
MGC27345, CHAF1A, ZFPM1, TIMELESS, NLRX1, FKBP7, CCHCR1, PHB1, SLC39A6, TBX6, LDHB, USP14, CRELD2, PRPF31, SPAG7, RALBP1, TMEM35B, RBFA, EIF2D, METTL9, RCAN2, RBM45, SH3GLB2, MAT2A, LINC00320,
NDUFA10, NNT, CENPH, KDM1A, PSMA2, FRMD7, RPS20, VPS9D1, GUSB, MGST2, FLJ38717, PAK3, PAX5, DNMT1, ST3GAL2, TIFA, DDX5, MUTYH, XPNPEP2, RBM6, TWF2, PRDX1, IVNS1ABP, LMAN2, EEF1A1,
SNORD104, ERICH1, FCN1, ZNF718, KCNJ12, PDHB, PPFIA2, MARCKSL1, LDB2, NASP, SCAP, PPP1CC, HSPA1L, HYAL1, EEF1E1, FGF23, ZNF775, OXT, FBXO9, CALM1, VRK3, AIMP1, PTP4A2, C19orf44, PCMTD2,
ARFRP1, AHSA1, PCCA, PPIEL, FBXL8, LOXHD1, ST3GAL3, DHX30, CTU2, HSP90B1, TCFL5, KIRREL2, THOP1, HGFAC, MNS1, USP5, MID1IP1, TIMM23, PEF1, PPIA, HINT1, SRSF5, COASY, NCLN, ABCA4,
TCEAL3, MXD3, SAMD1, SHISAL1, LINC00208, SESTD1, TXNDC12, SPAG5, NSFL1C, IL1RAPL1, SNHG7, LSM7, GALNT1, RBBP4, ASB16-AS1
